microRNA: hsa-miR-3173-5p
Species: Homo sapiens
Database: DIANA-TarBase v9

Targets supported by HITS-CLIP (14):
- CPOX (coproporphyrinogen oxidase)
- ENSG00000256500
- FLNB (filamin B)
- HSPA2 (heat shock protein family A (Hsp70) member 2)
- LLGL2 (LLGL scribble cell polarity complex component 2)
- MTDH (metadherin)
- PCNX3 (pecanex 3)
- PRKG1 (protein kinase cGMP-dependent 1)
- RNF213 (ring finger protein 213)
- RNF4 (ring finger protein 4)
- SETD1B (SET domain containing 1B, histone lysine methyltransferase)
- SUPT5H (SPT5 homolog, DSIF elongation factor subunit)
- TBX3 (T-box transcription factor 3)
- ZFHX3 (zinc finger homeobox 3)

Targets supported by PAR-CLIP (16):
ANKRD44 ANKRD52 ATP8B2 DERL2 E2F7 IER5 IGSF9 JAG2 NUFIP2 RBM14 SHC3 SMG1 STOX2 TARS1 TMEM107 ZNF644

Targets supported by qCLASH (1):
ETHE1
